Polyodon spathula: curated Gene Ontology annotations
Source: UniProt-GOA
Evidence codes: ISS sequence or structural similarity

mitochondrial inner membrane (cellular component, GO:0005743)
- mt-co1 (Cytochrome c oxidase subunit 1): located in, ISS
- mt-cyb (Cytochrome b): located in, ISS

respiratory chain complex IV (cellular component, GO:0045277)
- mt-co1: part of, ISS

cytochrome-c oxidase activity (molecular function, GO:0004129)
- mt-co1: enables, ISS
